Organism: Homo sapiens
Source: Rat Genome Database disease ontology annotations
Evidence codes: IAGP association of genotype and phenotype

Genes annotated directly (4):
- STAT1 (signal transducer and activator of transcription 1): IAGP from ClinVar PMID:21714643
- AIRE (autoimmune regulator): IAGP from ClinVar PMID:25741868
- RNU6ATAC (RNA, U6atac small nuclear): IAGP from ClinVar PMID:25741868
- KCNQ3 (potassium voltage-gated channel subfamily Q member 3): IAGP from ClinVar PMID:28492532

Disease: tinea unguium
A dermatophytosis that results in fungal infection located in nail, has material basis in Ascomycota fungi that belong to a group called dermatophytes, which cause separation of the nail plate from the nail bed and has symptom thickening of subungueal area. Sometimes, white islands are seen on the external nail plates. These gradually coalesce until the entire nail plate is involved.
Identifier: DOID:13074
Synonyms: cellulitis and abscess of buttock; cellulitis and abscess of face; cellulitis and abscess of finger; cellulitis and abscess of finger and toe; cellulitis and abscess of gluteal region; cellulitis and abscess of trunk
Parent terms: is a nail disease; is a dermatophytosis
